# TG(22:6(4Z,7Z,10Z,13Z,16Z,19Z)/14:0/22:6(4Z,7Z,10Z,13Z,16Z,19Z))

Organism: Homo sapiens
Source: Harmonizome dataset HMDB Metabolites of Enzymes
Set type: metabolite
Association: protein-metabolite associations by manual literature curation
Measurement: association by literature curation

Genes (34):
APOA1, APOA4, APOA5, APOB, APOC3, APOE, CD36, CEL, CES1, CETP, CPT1A, CPT1B, CPT2, DGAT1, DGAT2, LIPA, LIPC, LIPE, LIPF, LIPG, LPL, MGLL, MOGAT1, MOGAT2, MOGAT3,
MTTP, P4HB, PLB1, PNLIP, PNLIPRP1, PNLIPRP2, PNPLA3, PNPLA4, SLC27A1

Link: http://www.hmdb.ca/metabolites/HMDB55893
